# positive regulation of skeletal muscle cell differentiation (GO:2001016)

Organism: Mus musculus
Source: miEAA, GO Annotations mature

microRNAs (1):
- mmu-miR-1a-3p
